Organism: Homo sapiens
Source: miEAA, miRWalk GO mature

microRNAs (13):
hsa-miR-122-5p, hsa-miR-25-3p, hsa-miR-877-3p, hsa-miR-7-5p, hsa-let-7a-5p, hsa-miR-375-3p, hsa-miR-24-3p, hsa-miR-484, hsa-miR-17-5p, hsa-miR-335-5p, hsa-let-7c-5p, hsa-miR-26b-5p, hsa-miR-128-3p

microRNA set: GO0010881 regulation of cardiac muscle contraction by regulation of the release of sequestered calcium ion
